Regulation of MHC Class II Biosynthetic Process (GO:0045346)
Homo sapiens, Enrichr library GO Biological Process 2026

Set type: genes annotated to a Gene Ontology biological process
Resource: http://www.geneontology.org/

Genes (14):
- JAK2 (Janus kinase 2)
- IL10 (interleukin 10)
- RFX5 (regulatory factor X5)
- IL4 (interleukin 4)
- AZU1 (azurocidin 1)
- IFNG (interferon gamma)
- TAF7 (TATA-box binding protein associated factor 7)
- RFXANK (regulatory factor X associated ankyrin containing protein)
- PF4 (platelet factor 4)
- SIRT1 (sirtuin 1)
- XBP1 (X-box binding protein 1)
- CIITA (class II major histocompatibility complex transactivator)
- CDK5R1 (cyclin dependent kinase 5 regulatory subunit 1)
- RFXAP (regulatory factor X associated protein)
